# Endothelial cells, Skin

Organism: Homo sapiens
Source: singleCellBase
Tissue: Skin

Markers, PMID 29080679 (1):
VWF

Markers, PMID 29230012 (3):
SELE, VWF, CDH5

Markers, PMID 30388455 (14):
- CD34 (CD34 molecule)
- CDH5 (cadherin 5)
- ENG (endoglin)
- FLT4 (fms related receptor tyrosine kinase 4)
- ICAM1 (intercellular adhesion molecule 1)
- ITGB3 (integrin subunit beta 3)
- KDR (kinase insert domain receptor)
- MCAM (melanoma cell adhesion molecule)
- PECAM1 (platelet and endothelial cell adhesion molecule 1)
- PROCR (protein C receptor)
- SELE (selectin E)
- TEK (TEK receptor tyrosine kinase)
- VCAM1 (vascular cell adhesion molecule 1)
- VWF (von Willebrand factor)

Markers, PMID 31010835 (1):
VWF

Markers, PMID 31359002 (2):
PECAM1 VWF

Markers, PMID 31836271 (25):
GNG11 NPDC1 PECAM1 VWF AQP1 EGFL7 LMCD1 G0S2 RBP7 RAMP2 TM4SF1 RAMP3 IFI27 ECSCR_duplicate HLA-DRB1 CLDN5 SELE A2M FABP4 PLVAP IL6 GIMAP7 ACKR1 SPARCL1 CD74

Markers, PMID 31836271 (25):
- PLVAP (plasmalemma vesicle associated protein)
- CLEC14A (C-type lectin domain containing 14A)
- EPAS1 (endothelial PAS domain protein 1)
- SOX17 (SRY-box transcription factor 17)
- CD74 (CD74 molecule)
- ESAM (endothelial cell adhesion molecule)
- CLDN5 (claudin 5)
- RBP7 (retinol binding protein 7)
- GNG11 (G protein subunit gamma 11)
- HLA-E (major histocompatibility complex, class I, E)
- GIMAP7 (GTPase, IMAP family member 7)
- SPARCL1 (SPARC like 1)
- EGFL7 (EGF like domain multiple 7)
- CD36 (CD36 molecule (CD36 blood group))
- A2M (alpha-2-macroglobulin)
- IFI27 (interferon alpha inducible protein 27)
- NHERF2 (NHERF family PDZ scaffold protein 2)
- RAMP2 (receptor activity modifying protein 2)
- IGF2 (insulin like growth factor 2)
- FABP4 (fatty acid binding protein 4)
- BST2 (bone marrow stromal cell antigen 2)
- RGS5 (regulator of G protein signaling 5)
- AQP1 (aquaporin 1 (Colton blood group))
- TM4SF1 (transmembrane 4 L six family member 1)
- PECAM1 (platelet and endothelial cell adhesion molecule 1)

Markers, PMID 31836271 (2):
- VWF (von Willebrand factor)
- CDH5 (cadherin 5)

Markers, PMID 32035984 (2):
PECAM1, VWF

Markers, PMID 32327715 (3):
- CLDN5 (claudin 5)
- PROX1 (prospero homeobox 1)
- LYVE1 (lymphatic vessel endothelial hyaluronan receptor 1)

Markers, PMID 32327715 (4):
- CDH5 (cadherin 5)
- CLDN5 (claudin 5)
- SELSE
- VWF (von Willebrand factor)

Markers, PMID 32438399 (1):
VWF

Markers, PMID 32826893 (1):
RGS5

Markers, PMID 33238152 (1):
- CLDN5 (claudin 5)

Subtypes: Vascular endothelial cells; Lymphatic endothelial cells (LECs)
Papers: SFRP2/DPP4 and FMO1/LSP1 Define Major Fibroblast Populations in Human Skin | Estimation of immune cell content in tumour tissue using single-cell RNA-seq data | A Cancer Cell Program Promotes T Cell Exclusion and Resistance to Checkpoint Blockade | Single-Cell Lymphocyte Heterogeneity in Advanced Cutaneous T-cell Lymphoma Skin Tumors | Clonal replacement of tumor-specific T cells following PD-1 blockade
